Organism: Homo sapiens
Source: Probes & Drugs

Targets (6):
- GAA (alpha glucosidase): biochemical pActivity 4.55
- ALDH1A1 (aldehyde dehydrogenase 1 family member A1): biochemical pActivity 4.5
- KDM4E (lysine demethylase 4E): biochemical pActivity 4.5
- GLA (galactosidase alpha): biochemical pActivity 4.45
- POLB (DNA polymerase beta): biochemical pActivity 6.9
- RORC (RAR related orphan receptor C): biochemical pActivity 4.55

Compound: N-(3-nitrophenyl)acridin-9-amine
